GO term: focal adhesion
Species: Bos taurus
Database: Gene Ontology annotations
Description: A cell-substrate junction that anchors the cell to the extracellular matrix and that forms a point of termination of actin filaments. In insects focal adhesion has also been referred to as hemi-adherens junction (HAJ).
Identifier: GO:0005925
Synonyms: connecting hemi-adherens junction; focal contact; HAJ; hemi-adherens junction
Parent terms: is a cell-substrate junction
Aspect: cellular component
Evidence codes: IBA biological aspect of ancestor; IEA electronic annotation; IMP mutant phenotype; ISS sequence or structural similarity

Genes annotated directly (22):
- FLRT2 (fibronectin leucine rich transmembrane protein 2): colocalizes with, IEA | located in, IEA
- ITGB6 (integrin subunit beta 6): is active in, IBA | located in, ISS; IEA
- XIRP2 (xin actin binding repeat containing 2): colocalizes with, IBA; IEA
- TRIP6 (thyroid hormone receptor interactor 6): is active in, IBA | located in, ISS; IEA
- ITGA5 (integrin subunit alpha 5): colocalizes with, IEA | located in, ISS; IEA
- FLRT1 (fibronectin leucine rich transmembrane protein 1): colocalizes with, IEA | located in, IEA
- ANXA6 (annexin A6): located in, IMP PMID:1423665
- FLRT3 (fibronectin leucine rich transmembrane protein 3): colocalizes with, IEA | located in, IEA
- BCAR3 (BCAR3 adaptor protein, NSP family member): located in, IEA; ISS
- MYH9 (myosin heavy chain 9): colocalizes with, ISS
- ITGB1 (integrin subunit beta 1): is active in, IBA | located in, ISS; IEA
- ACTG1 (actin gamma 1): located in, ISS
- CAV3 (caveolin 3): colocalizes with, IBA
- FBLIM1 (filamin binding LIM protein 1): located in, IEA | is active in, IBA
- CAV2 (caveolin 2): colocalizes with, IBA; IEA
- DLC1 (DLC1 Rho GTPase activating protein): located in, IEA | is active in, IBA
- ITGAV (integrin subunit alpha V): located in, IEA; ISS
- BLOC1S6 (biogenesis of lysosomal organelles complex 1 subunit 6): is active in, IBA; IEA
- ACTN1 (actinin alpha 1): located in, ISS
- ACTB (actin beta): located in, ISS
- CAV1 (caveolin 1): colocalizes with, IBA
- EFNA1 (ephrin A1): is active in, IEA

Genes annotated directly: is active in, IBA | located in, IEA (16):
PARVA TLN2 ASAP3 TGFB1I1 ITGB4 PEAK1 PARVG ILK PTK2B NRP1 TNS4 LIMS2 LPXN ITGB3 LASP1 TNS1

Genes annotated directly: located in, IEA (69):
- DIXDC1 (DIX domain containing 1)
- HCK (HCK proto-oncogene, Src family tyrosine kinase)
- PTPRC (protein tyrosine phosphatase receptor type C)
- ITGA1 (integrin subunit alpha 1)
- NOX4 (NADPH oxidase 4)
- MAP2K1 (mitogen-activated protein kinase kinase 1)
- FERMT1 (FERM domain containing kindlin 1)
- PALLD (palladin, cytoskeletal associated protein)
- AVIL (advillin)
- ALOX15B (arachidonate 15-lipoxygenase type B)
- MAPRE2 (microtubule associated protein RP/EB family member 2)
- TLN1 (talin 1)
- PARVB (parvin beta)
- LIMA1 (LIM domain and actin binding 1)
- FLII (FLII actin remodeling protein)
- EPHA2 (EPH receptor A2)
- PIK3R2 (phosphoinositide-3-kinase regulatory subunit 2)
- CORO2B (coronin 2B)
- SORBS1 (sorbin and SH3 domain containing 1)
- AMBRA1 (autophagy and beclin 1 regulator 1)
- MTSS2 (MTSS I-BAR domain containing 2)
- ARPC2 (actin related protein 2/3 complex subunit 2)
- AJUBA (ajuba LIM protein)
- ENAH (ENAH actin regulator)
- ATAT1 (alpha tubulin acetyltransferase 1)
- SYNE2 (spectrin repeat containing nuclear envelope protein 2)
- GAK (cyclin G associated kinase)
- TNS3 (tensin 3)
- SYNPO2 (synaptopodin 2)
- ZFYVE21 (zinc finger FYVE-type containing 21)
- PRUNE1 (prune exopolyphosphatase 1)
- PDLIM2 (PDZ and LIM domain 2)
- SORBS2 (sorbin and SH3 domain containing 2)
- LOC101905399 (dual specificity mitogen-activated protein kinase kinase 1-like)
- PPFIA1 (PTPRF interacting protein alpha 1)
- CASS4 (Cas scaffold protein family member 4)
- MAPK3 (mitogen-activated protein kinase 3)
- SH3KBP1 (SH3 domain containing kinase binding protein 1)
- SRC (SRC proto-oncogene, non-receptor tyrosine kinase)
- ZYX (zyxin)
- GIT1 (GIT ArfGAP 1)
- TEK (TEK receptor tyrosine kinase)
- VCL (vinculin)
- PXN (paxillin)
- PTK2 (protein tyrosine kinase 2)
- NEDD9 (neural precursor cell expressed, developmentally down-regulated 9)
- ACTN2 (actinin alpha 2)
- PAK1 (p21 (RAC1) activated kinase 1)
- TRIM15 (tripartite motif containing 15)
- NPHS1 (NPHS1 adhesion molecule, nephrin)
- ITGA11 (integrin subunit alpha 11)
- MISP (mitotic spindle positioning)
- SLC9A5 (solute carrier family 9 member A5)
- ARHGAP26 (Rho GTPase activating protein 26)
- TNS2 (tensin 2)
- BCAR1 (BCAR1 scaffold protein, Cas family member)
- MAP2K2 (mitogen-activated protein kinase kinase 2)
- LIMS1 (LIM zinc finger domain containing 1)
- VASP (vasodilator stimulated phosphoprotein)
- ADGRB1 (adhesion G protein-coupled receptor B1)
- ACTN3 (actinin alpha 3)
- MAPK1 (mitogen-activated protein kinase 1)
- SHC1 (SHC adaptor protein 1)
- IQGAP1 (IQ motif containing GTPase activating protein 1)
- TES (testin LIM domain protein)
- FAM107A (family with sequence similarity 107 member A)
- PTPRA (protein tyrosine phosphatase receptor type A)
- WASF1 (WASP family member 1)
- LIMK1 (LIM domain kinase 1)

Genes annotated directly: colocalizes with, IEA (6):
ADAM17, DAG1, GSN, MSN, PHLDB2, SORBS3

Genes annotated directly: located in, ISS; IEA (5):
- RHOU (ras homolog family member U)
- THSD1 (thrombospondin type 1 domain containing 1)
- LIMD1 (LIM domain containing 1)
- GRB7 (growth factor receptor bound protein 7)
- SLC6A4 (solute carrier family 6 member 4)

Genes annotated directly: is active in, IBA (8):
- ITGB2 (integrin subunit beta 2)
- ITGB5 (integrin subunit beta 5)
- ITGB8 (integrin subunit beta 8)
- ITGBL1 (integrin subunit beta like 1)
- LPP (LIM domain containing preferred translocation partner in lipoma)
- NEXN (nexilin F-actin binding protein)
- PEAK3 (PEAK family member 3)
- SDC4 (syndecan 4)

Shown not to apply (2):
- ITGB1BP1 (integrin subunit beta 1 binding protein 1): located in, ISS
- NME2 (NME/NM23 nucleoside diphosphate kinase 2): located in, ISS
